Organism: Homo sapiens
Source: Harmonizome dataset DISEASES Text-mining Gene-Disease Association Evidence Scores
Set type: disease
Association: gene-disease associations from automated text-mining of biomedical literature
Measurement: association by text-mining

Genes (65):
- THPO (thrombopoietin)
- EVL (Enah/Vasp-like)
- GBA1 (glucosylceramidase beta 1)
- F2 (coagulation factor II, thrombin)
- NAAA (N-acylethanolamine acid amidase)
- ALB (albumin)
- EIF2AK1 (eukaryotic translation initiation factor 2 alpha kinase 1)
- LCOR (ligand dependent nuclear receptor corepressor)
- PSMG3 (proteasome assembly chaperone 3)
- LSS (lanosterol synthase)
- SECISBP2 (SECIS binding protein 2)
- CD7 (CD7 molecule)
- PIGA (phosphatidylinositol glycan anchor biosynthesis class A)
- CHIT1 (chitinase 1)
- SOX18 (SRY-box transcription factor 18)
- TF (transferrin)
- F5 (coagulation factor V)
- BCHE (butyrylcholinesterase)
- GOT1 (glutamic-oxaloacetic transaminase 1)
- PPP1R15A (protein phosphatase 1 regulatory subunit 15A)
- SLC50A1 (solute carrier family 50 member 1)
- CAND2 (cullin associated and neddylation dissociated 2 (putative))
- GOT2 (glutamic-oxaloacetic transaminase 2)
- PIK3R1 (phosphoinositide-3-kinase regulatory subunit 1)
- F3 (coagulation factor III, tissue factor)
- ALPG (alkaline phosphatase, germ cell)
- ALPP (alkaline phosphatase, placental)
- ALPL (alkaline phosphatase, biomineralization associated)
- SMPD1 (sphingomyelin phosphodiesterase 1)
- CD4 (CD4 molecule)
- CDK11A (cyclin dependent kinase 11A)
- GGT1 (gamma-glutamyltransferase 1)
- ADGRV1 (adhesion G protein-coupled receptor V1)
- FOXP3 (forkhead box P3)
- HP (haptoglobin)
- HPN (hepsin)
- ACP3 (acid phosphatase 3)
- CD68 (CD68 molecule)
- HPR (haptoglobin-related protein)
- NAA50 (N-alpha-acetyltransferase 50, NatE catalytic subunit)
- PKHD1 (PKHD1 ciliary IPT domain containing fibrocystin/polyductin)
- SLC37A4 (solute carrier family 37 member 4)
- PROS1 (protein S)
- SIK1 (salt inducible kinase 1)
- PKLR (pyruvate kinase L/R)
- GART (phosphoribosylglycinamide formyltransferase, phosphoribosylglycinamide synthetase, phosphoribosylaminoimidazole synthetase)
- UROS (uroporphyrinogen III synthase)
- HBA1 (hemoglobin subunit alpha 1)
- SERPINC1 (serpin family C member 1)
- HBA2 (hemoglobin subunit alpha 2)
- PIK3CG (phosphatidylinositol-4,5-bisphosphate 3-kinase catalytic subunit gamma)
- FTL (ferritin light chain)
- FTH1 (ferritin heavy chain 1)
- CCL18 (C-C motif chemokine ligand 18)
- PKM (pyruvate kinase M1/2)
- WAS (WASP actin nucleation promoting factor)
- IFNA21 (interferon alpha 21)
- CD79A (CD79a molecule)
- IFNA17 (interferon alpha 17)
- LIPE (lipase E, hormone sensitive type)
- LYZ (lysozyme)
- CENPV (centromere protein V)
- CDA (cytidine deaminase)
- IFNA2 (interferon alpha 2)
- ITGAE (integrin subunit alpha E)

Set: hypersplenism
